Set: PMC8390679-41467 2021 25186 MOESM5 ESM.xlsx-HOXD4-Unnamed 5 HOXD4
Species: Homo sapiens
Database: Enrichr library Rummagene transcription factors
Study: PMC8390679
Set type: gene sets mined from supplementary tables of open-access papers
Resource: https://rummagene.com/

Genes (35):
- ALAS2 (5'-aminolevulinate synthase 2)
- ALMS1 (ALMS1 centrosome and basal body associated protein)
- ARID2 (AT-rich interaction domain 2)
- ARRB2 (arrestin beta 2)
- ATP1B3 (ATPase Na+/K+ transporting subunit beta 3)
- BAZ2A (bromodomain adjacent to zinc finger domain 2A)
- CCP110 (centriolar coiled-coil protein 110)
- ELF3 (E74 like ETS transcription factor 3)
- ELOVL6 (ELOVL fatty acid elongase 6)
- EVX1 (even-skipped homeobox 1)
- HIC2 (HIC ZBTB transcriptional repressor 2)
- HOXB4 (homeobox B4)
- HOXD10 (homeobox D10)
- ID3 (inhibitor of DNA binding 3)
- IRF7 (interferon regulatory factor 7)
- ITGBL1 (integrin subunit beta like 1)
- KCTD1 (potassium channel tetramerization domain containing 1)
- LTBP1 (latent transforming growth factor beta binding protein 1)
- MAP2K5 (mitogen-activated protein kinase kinase 5)
- NFKBIB (NFKB inhibitor beta)
- PPP1R13B (protein phosphatase 1 regulatory subunit 13B)
- PRKD1 (protein kinase D1)
- PTPRG (protein tyrosine phosphatase receptor type G)
- RAB11FIP1 (RAB11 family interacting protein 1)
- RBM47 (RNA binding motif protein 47)
- RHOV (ras homolog family member V)
- RNF169 (ring finger protein 169)
- SEMA6A (semaphorin 6A)
- TBX3 (T-box transcription factor 3)
- TEAD3 (TEA domain transcription factor 3)
- UBE2H (ubiquitin conjugating enzyme E2 H)
- UNC13B (unc-13 homolog B)
- USP24 (ubiquitin specific peptidase 24)
- WNT3 (Wnt family member 3)
- ZNF518A (zinc finger protein 518A)
